Organism: Homo sapiens
Source: DSigDB
Evidence: kinase inhibitor profiling, Roche panel

Targets (3):
- CDC7 (cell division cycle 7): Ki 3.16228 nM
- CDK8 (cyclin dependent kinase 8): Ki 1.99526 nM
- CLK4 (CDC like kinase 4): Ki 12.5893 nM

Compound: Kinome_150
